# G55220VL

Organism: Homo sapiens
Source: Harmonizome dataset GlyGen Glycosylated Proteins
Set type: glycan
Association: protein-ligand (chemical) associations curated from protein association studies
Measurement: association by literature curation

Genes (39):
- IGHM (immunoglobulin heavy constant mu)
- ITGB1 (integrin subunit beta 1)
- TNC (tenascin C)
- IGHE (immunoglobulin heavy constant epsilon)
- PSAP (prosaposin)
- REN (renin)
- NAGA (alpha-N-acetylgalactosaminidase)
- ACE2 (angiotensin converting enzyme 2)
- CD59 (CD59 molecule (CD59 blood group))
- ITIH4 (inter-alpha-trypsin inhibitor heavy chain 4)
- PIGR (polymeric immunoglobulin receptor)
- UMOD (uromodulin)
- C3 (complement C3)
- EGFR (epidermal growth factor receptor)
- F3 (coagulation factor III, tissue factor)
- GAA (alpha glucosidase)
- EFNA1 (ephrin A1)
- ITGA5 (integrin subunit alpha 5)
- PLG (plasminogen)
- BACE1 (beta-secretase 1)
- IGHG3 (immunoglobulin heavy constant gamma 3 (G3m marker))
- PLAT (plasminogen activator, tissue type)
- IGHA1 (immunoglobulin heavy constant alpha 1)
- IFNG (interferon gamma)
- IGHG4 (immunoglobulin heavy constant gamma 4 (G4m marker))
- IGHA2 (immunoglobulin heavy constant alpha 2 (A2m marker))
- IGHG1 (immunoglobulin heavy constant gamma 1 (G1m marker))
- CD2 (CD2 molecule)
- LTF (lactotransferrin)
- APOB (apolipoprotein B)
- LAMP1 (lysosome associated membrane protein 1)
- CD40LG (CD40 ligand)
- CD14 (CD14 molecule)
- MPO (myeloperoxidase)
- CSN1S1 (casein alpha s1)
- IGHG2 (immunoglobulin heavy constant gamma 2 (G2m marker))
- HSP90B1 (heat shock protein 90 beta family member 1)
- IGHD (immunoglobulin heavy constant delta)
- PTPRC (protein tyrosine phosphatase receptor type C)

Link: https://glygen.org/glycan/G55220VL
